Gene list: Large Interstitial
Species: Homo sapiens
Database: Enrichr library Enrichr Users Contributed Lists 2020
Set type: gene lists contributed by users
Resource: https://maayanlab.cloud/Enrichr

Genes (934):
GYPC, PCSK6, SAMD13, ITGA11, FZD8, MME, IL11RA, MYBPC1, STX19, WDFY2, MAD1L1, CD200, ITM2A, STAT6, ZBTB41, KAZALD1, GLUD2, ATP11A, CCDC40, NBL1, MYO6, ZFAND2A, UBE2W, CPEB3, CLINT1,
CYP4V2, F2R, LDB3, SLC16A9, MAPT, EPHX2, ZNF208, ALMS1, ROBO3, LMO7, TNFSF12, ALDH3A2, PLA2G2A, HDAC1, RHPN2, POFUT4, EFS, ANKRD37, NOTCH3, FAM117B, LAMC2, MAPK4, PAK1IP1, FAM171A1, CDC42SE2,
NBEA, F5, IL1R1, SLC7A8, WASHC1, MSI2, PLA2G7, IBTK, TAF1L, PANK3, UTRN, RAD9A, PCDHB16, LSR, HPGD, DIO2, ST6GAL1, MMP11, SPIN4, TAF1, NUP210, NDRG2, STX8, RHPN2P1, NAALADL2,
NFIL3, DTX2, KLF4, PTPRF, NRP1, ATXN7, ANKRD50, RPGRIP1L, PNCK, PDE2A, TPSB2, GSTM5, HSPB8, STIL, NIPAL3, YIPF1, SBF2, GLB1L, MARVELD2, MAGED1, PCDHB9, ANO8, PARG, GPRC5A, ACTC1,
EIF2AK2, HTATIP2, POLR1B, ZNF664, HDAC4, LRP11, TSC22D3, RALGPS1, BMPR2, NPTXR, KCNS3, SMYD2, GDPD5, AFAP1, TLE1, ERCC6, SRPX, MYO1D, PLEKHB2, CAPN2, NFE2L3, RAMP1, ATP1A2, ECE1, MYBL2,
APBA2, DTNB, NUDT3, TTYH3, HS2ST1, SLC12A2, ASAP2, GSTM1, SH3RF3, TRIM32, KRABD5, C4B, CYP27A1, SYNJ2, TDRD1, DNAH8, AUH, PI4K2B, PPFIBP2, KLHL20, ZBED4, TJP1, PPM1K, MAP6D1, SLC10A7,
ELOVL6, CLEC3B, SHMT2, SEC24D, NUAK2, FGF13, KCNAB1, CYB5R2, MAN2B1, SMARCA5, IFT140, AZGP1, ARHGDIB, RLN2, TNFAIP8, ZNF217, FOXN2, WASH2P, TOX3, ALOX15B, PTK7, HSPA2, FERMT2, CTTNBP2NL, RGMB,
NKAIN1, TP53I11, NAV1, TOX2, HSD17B11, EFNA3, NPR2, NUDT9, KDM5D, PDE8B, FAT1, OAT, YPEL3, TRIP11, OGDHL, PICK1, NLN, DNAH1, WASF1, ALDH4A1, PLCL1, APOD, ENDOD1, SORL1, MAF,
ATP9A, CPE, SYNJ2BP, LPXN, SYNGR1, KCTD15, CLSTN3, MAP7, AVL9, CACNG4, CPT1A, ASPN, USP32, MED23, MARCKSL1, DCUN1D1, KLHL15, CCNO, ZNF385A, POPDC2, ROBO4, CFAP263, MICOS10-NBL1, COL6A1, RILP,
EMCN, TBX2, APBB3, KLK4, LAMB1, MAP4K3, ATAD1, EML2, GLRX, STRN, NCAPD3, NBEAL2, CTNND2, PRKD1, FKBP1A, MANBA, CKAP2, TRIP6, DARS2, SLC26A6, KDELR3, EFR3A, AIMP2, TKT, KLF13,
TSPAN13, GPT2, VASN, SLC44A4, HEXB, IKZF2, GREM1, KCNC2, DEF6, PRSS8, PITPNC1, THOP1, NOMO2, PRIM2, ANKRD6, TRPM2, TGM2, RSPH1, SCIN, CACNA1D, ITPR3, MAPK11, MOSPD2, RCC2, COX16,
DENND2A, TANC1, EPCAM, DACH1, HMGXB4, UNC80, DAPK2, ZNF107, ATL3, LDB2, GSTM2, UGDH, TNFSF12-TNFSF13, PRPS2, PHF12, ANTXR1, CNTN4, RGS10, PKP1, KHDRBS3, RIC8B, PYGM, BLOC1S1, PFKFB2, TET3,
PARM1, MID1, SYTL4, FKBP1C, HLA-DMB, SSTR1, GLUD1, MIPEP, OAF, TPSAB1, GPR160, RLN1, ZNF729, CNPY3, ZNF493, SIX4, PPM1B, PRRC1, CXCL10, EFHD2, MINPP1, ACHE, URB2, DDR1, USP6,
SFRP4, OVGP1, RAP2B, EAF1, WFS1, PRNP, COL28A1, FNIP2, ADAMTSL1, LRRC8D, CCDC6, MT2A, SLC27A3, SPP1, PITPNM2, KCNH6, MPDU1, TFF3, GAMT, PARP6, HEATR5A, TBX3, STRBP, AASS, DIAPH1,
COBL, NR1D2, ENPP5, GHR, DCBLD1, DIP2B, LPAR3, CTSO, CBX7, MEX3A, LSAMP, NOMO3, PIKFYVE, ABCA1, BEND3, TGFB3, MEX3D, CDK19, INSM1, TRAPPC1, LAMC1, HMG20B, TMT1A, ZNF853, THBS2,
PDGFD, PCDHGB1, AGRN, MYO1G, TBX1, SLC37A3, EPHA4, CTNNAL1, DGKA, TPX2, KIF16B, KCNC4, ERG, MSH2, SOBP, CXCL12, POLD4, COL10A1, TC2N, SCARF1, GFOD2, COMP, WASH6P, PEBP4, PIGH,
LOX, AQP11, TUBB3, ACAD8, IL17RE, BHLHE41, ARHGEF3, ARHGEF15, HLTF, ANTXR2, SERTAD1, FAM171B, PDP1, POU6F1, MPP1, MAGI2, VEGFC, LAT2, FXYD6, HMGA1, ZNF880, RTN2, INTS6, FAM174B, KLF11,
TMEM44, SMC2, SLC2A4, PRKD3, WASH4P, PNKD, GSK3B, COL5A3, GLIPR2, DBN1, ABCG2, AQR, SOX18, FXYD3, STARD10, TRIM2, ITGBL1, ELOVL2, TMEM220, ATR, MMP28, ATP11B, ECT2, STRA6, KCTD12,
SEL1L3, ID2, CASP2, SMPD3, CRYAB, RAB43, LGMN, ASAP3, AFMID, RAMP2, PLIN2, GP2, PARP11, STK39, PDE3B, HPS1, PARD6G, PIGO, LIFR, WDFY1, TPM2, CDR2L, CLDN1, CHAF1B, DSC2,
TRIM35, ITPR1, UBE2E3, STK36, DNMT3A, RNLS, IGF1, GNG11, ZNF99, XDH, PLA1A, PCDHB2, KIAA1217, ZNF467, KIF21A, ABCA2, PPFIA3, VGLL3, NETO2, PLEKHF2, COX7A1, SYTL1, STXBP5, GRIN3A, SCD,
GMNN, TRNT1, E2F3, CMTM3, CSPG4, KCNN4, ATAD2B, SPATS2L, RAB11FIP1, CABLES1, SRGAP3, SEC14L1, WASF3, MAST2, PALM, COL4A6, LYSMD3, NPHP4, FNBP1L, DBI, CHRNA2, SGCE, PHYHD1, IRS2, SEC23IP,
GNMT, HOXD9, ENC1, ADAM9, NOMO1, NOSTRIN, POLB, RAI14, C4A, SLC37A1, CRISP3, CXCL11, TMEM138, RRAS, HIVEP3, WNT7B, GCH1, FAM3B, ENTPD7, DTWD2, LRRC8B, ONECUT2, RNF122, SEMA4G, ENTPD5,
LMNB1, TMEM87A, ZNF600, ADH5, EXTL2, ORM1, TMEM168, CENPF, PLAT, MED14, RRM2, SEC16A, TMEM54, NVL, TMPRSS2, ARRB1, PIGA, SAV1, ORAI2, ZNF91, CD38, KLF15, KLHL24, NET1, RAB27A,
RANGRF, PXDN, FAM199X, ZBTB12, ACER3, PEX10, DLG2, PHKB, PLS1, SMYD3, SPOPL, AMD1, STXBP1, BLVRB, RAP1GAP2, KPNA2, MKI67, CTHRC1, ATP10A, SLC67A1, BCAS1, MCM4, ATP1A1, PACSIN3, SCAMP5,
SCN1B, HIP1, TSLIG3B, PKNOX2, RNF213, ARHGAP12, TPST1, ANKIB1, SPAG5, MESP1, TMOD3, ATP7B, ADCY1, TTC9, BAIAP2, GJC1, RAB20, BCL6B, CAV1, PTPRK, ZNF18, TMEM26, SORT1, ARHGEF37, RAB3B,
ASCC3, FYRD1, NT5M, GAA, SEMA3C, RBM7, FAM107A, PLK2, SUSD1, SOCS2, GPM6B, RPF2, RBPMS2, DPT, P2RY1, JAM3, CPNE2, EPHB4, IKBKB, TMEM123, GPC4, WSB2, INPP4B, TRIM14, LDHA,
GALNT1, PTEN, MAGEH1, RABEP1, JPH4, PCDHB10, ESRRG, SERPINA1, FMNL2, NES, PARP8, TFPI, PIGK, TET2, GLB1, SLC26A2, STK17B, ANAPC1, TMEM132A, AGPAT5, SAT1, FABP5P3, TNFRSF21, TTC7B, F10,
TSPYL4, DHFR2, SELENBP1, SLC5A1, DHFR, PDCD4, AMMECR1, PRR16, SLC12A8, MUC1, ALDH2, PLXNB3, F3, ELF3, CYP2U1, GSTM3, MAP3K5, GNPTAB, SOX4, NTNG2, PGM5, PHLDB2, PUS7L, TMEM45B, CBR4,
SHF, GPR137B, SH3YL1, PRR5, CASP8, ICAM2, EIF4G3, CYTH3, COL8A1, SH3BGRL, ARHGAP29, FOXO3, PIGR, CCDC74B, TMC5, ITM2C, RERE, FSTL1, SYT13, CCDC136, RBP7, SGCD, ASNS, FXYD1, SFXN5,
SDC4, SEMA3B, CCDC88C, PDIA4, FUZ, DPY19L3, VLDLR, SRPK2, TMEM63A, AMPD3, INTS10, TCIRG1, PPP1R1B, ZNRF2, PTGR1, ALAD, LENG9, HSPB1, BCOR, GSPT2, AKAP7, C4B_2, NUSAP1, CD24, ATP8B4,
PLIN5, WASH3P, ERP27, PLIN4, GTF3C3, RTN1, EPHA1, OSBPL10, MCF2L, LRRC20, ITFG1, MT1X, RASIP1, MMP10, SLC44A3, ARFGAP3, CXCL14, SLC44A1, ICAM1, ADAMTS1, PDE11A, SULT2B1, A4GALT, RASL12, KDM6A,
ARHGEF38, FABP5, ZMPSTE24, DENND5B, WNK2, KCNN2, CMBL, KLF9, VPS13B, EML4, VSTM2A, TMEM101, SH3RF1, KLHDC8B, SMS, AGR2, ARL15, DEGS2, TNFRSF19, TNK1, PHF2, LPCAT1, SLC45A3, EDNRB, CFL2,
AMT, MCAM, TMBIM1, NEK11, SMTN, ABHD12, IGFBP2, SYT1, DMXL2, GSTO2, SMOC1, RIMKLA, UAP1L1, MAPK6, CEBPA, PHOSPHO2, MFSD6, FXYD6P3, RNF144B, CYB5R4, SNHG6, ARHGAP18, NDUFS1, ZMYND8, ADPGK,
SIX1, ANKRD22, AGT, GLO1, PATZ1, PTPRJ, NFATC4, QSOX2, CADPS, UGGT1, PC, PTK6, PID1, SREBF2, GSTCD, PGM2, NAA35, ITIH5, NT5DC1, CCDC74A, GOLGA4, CP, SLC1A5, THOC3, TOP2A,
SLC25A15, ESAM, CPNE4, CHRM1, CSGALNACT1, ADAM17, REXO2, NCOA3, ZBTB16, B4GALNT4, RAB6B, HES1, RYR2, SH3BGR, SEC24A, PDSS2, CSRP1, COL2A1, YPEL2, STXBP6, TMEM144, NT5C, CDK17, PCDHB14, LRRN1,
PPP2R5E, AFF3, HBEGF, EAF2, FNDC3B, GGT7, CEP170, RRAGD, DNASE2, LRP1, GALM, GPR155, SLC41A1, P4HA1, ORM2, PTPRM, CPD, HDAC9, ZNF704, TMEM106C, MAP3K2, TEX264, PPIP5K2, DCXR, EDARADD,
LPGAT1, FECH, TSPAN18, B3GNT5, ACADL, PSD3, CCNC, HDAC2, XYLB, SIPA1, GALNT10, ANPEP, CD276, HYOU1, THYN1, SIPA1L1, ENPP1, PRKAA1, PRRG1, NSF, WEE1, HSD17B6, KANK3, CNTLN, BTG3,
DCLK1, TMEM135, TFAP2A, RASSF6, CHML, PRKDC, CCNB2, RGS3, HMGN5
